# ligand-modulated transcription factor activity

Organism: Escherichia coli K-12
Source: Gene Ontology annotations
Aspect: molecular function
Evidence codes: IBA biological aspect of ancestor; IDA direct assay; IMP mutant phenotype

A DNA-binding transcription factor activity regulated by binding to a ligand and that modulates the transcription of specific genes and gene sets. Examples include the lac and trp repressors in E.coli and steroid hormone receptors.

Genes annotated directly (2):
- fucR (DNA-binding transcriptional activator FucR): enables, IMP PMID:3325779; IBA
- dgoR (DNA-binding transcriptional regulator DgoR): enables, IDA PMID:30455279

Genes annotated directly: enables, IBA (9):
agaR, csqR, deoR, sgcR, srlR, ulaR, yciT, ydjF, ygbI

Identifier: GO:0098531
Synonyms: direct ligand regulated sequence-specific DNA binding transcription factor activity; transcription factor activity, direct ligand regulated sequence-specific DNA binding
Parent terms: is a DNA-binding transcription factor activity
